Organism: Homo sapiens
Source: Harmonizome dataset HPO Gene-Disease Associations
Set type: phenotype
Association: gene-phenotype associations by mapping disease genes to disease phenotypes
Measurement: association by data aggregation

Genes (672):
AAAS, ABCA4, ABCC6, ABCC8, ABCD1, ACP5, ACTG2, ADA, AGGF1, AGPAT2, AHI1, AIP, AIRE, AKT1, AKT2, ALAS2, ALDOA, ALG1, ALMS1, AMH, AMHR2, ANK1, ANOS1, ANTXR1, ANTXR2,
AP2S1, APC, AQP2, AR, ARL13B, ARL2BP, ARL6, ARMC5, ARNT2, ARSL, ARVCF, ATM, ATP7B, ATRX, AVP, AVPR2, B3GLCT, B9D1, BAZ1B, BBS1, BBS10, BBS12, BBS2, BBS4, BBS5,
BBS7, BBS9, BCS1L, BEST1, BIRC3, BLK, BLM, BMP15, BMP4, BMPR1B, BRCA2, BRIP1, BSCL2, BSND, BTK, BUB1, BUB1B, BUB3, C1S, CA4, CACNA1D, CASR, CAV1, CAVIN1, CC2D2A,
CCBE1, CCDC22, CCDC6, CD36, CDC73, CDHR1, CDKN1A, CDKN1B, CDKN1C, CDKN2B, CDKN2C, CEL, CEP290, CEP41, CEP57, CERKL, CFAP418, CHD7, CHEK2, CILK1, CISD2, CLCN5, CLCNKA, CLCNKB, CLIP2,
CLPP, CLRN1, CNBP, CNGA1, CNGB1, COL4A5, COMT, COQ2, CP, CPLANE1, CRB1, CREBBP, CRH, CRX, CSPP1, CTC1, CTDP1, CTLA4, CTNS, CUL4B, CYP11A1, CYP11B1, CYP11B2, CYP17A1, CYP19A1,
CYP21A2, CYP27B1, DCAF17, DCLRE1C, DHCR7, DHDDS, DHH, DICER1, DIO1, DIS3L2, DKC1, DMPK, DUOX2, DUOXA2, DUSP6, ECE1, EDA, EDA2R, EDN3, EDNRB, EFEMP2, EIF2AK3, EIF2B1, EIF2B2, EIF2B3,
EIF2B4, EIF2B5, ELN, ERCC2, ERCC3, ERCC4, ERCC8, ESR1, EYA1, EYS, F10, F2, F5, F7, FAH, FAM111A, FAM111B, FAM161A, FANCA, FANCB, FANCC, FANCD2, FANCE, FANCF, FANCG,
FANCI, FANCL, FANCM, FBLN5, FBN1, FEZF1, FGA, FGB, FGD1, FGF17, FGF8, FGFR1, FGG, FLCN, FLII, FLRT3, FMR1, FOS, FOXC1, FOXC2, FOXE1, FOXI1, FOXL2, FOXP1, FOXP3,
FSCN2, FSHB, FSHR, FUCA1, FUZ, FXN, G6PC1, GABRD, GALT, GATA1, GATA3, GATA4, GATA6, GCK, GCM2, GDNF, GFI1B, GH1, GHR, GHRHR, GIP, GJA1, GJB3, GJB4, GK,
GLA, GLI2, GLI3, GLIS3, GLUD1, GMPPA, GNA11, GNAS, GNAS-AS1, GNRH1, GNRHR, GOLGA5, GP1BA, GP1BB, GP6, GP9, GPC3, GTF2H5, GTF2I, GTF2IRD1, GUCA1B, GYS2, H19, H6PD, HADH,
HAMP, HARS2, HBB, HDAC8, HESX1, HFE, HFM1, HIRA, HJV, HLA-DPB1, HLA-DQB1, HLA-DRB1, HMGA1, HMGA2, HNF1A, HNF1B, HNF4A, HPD, HPGD, HRAS, HS6ST1, HSD11B1, HSD11B2, HSD17B3, HSD17B4,
HSD3B2, HYLS1, IDH1, IDH2, IDH3B, IER3IP1, IFT27, IL17RD, IL2RG, IL7R, IMPDH1, IMPG2, INPP5E, INS, INSR, IRX5, ITGA2B, ITGA8, ITGB3, ITS, IYD, JAG1, KAT6B, KCNAB2, KCNJ1,
KCNJ10, KCNJ11, KCNJ5, KCNQ1OT1, KCTD1, KDM6A, KIF1B, KIF7, KISS1, KISS1R, KIZ, KLF11, KLHL7, KLLN, KMT2D, KRAS, L1CAM, LARS2, LBR, LEMD3, LEP, LEPR, LHB, LHCGR, LHX1,
LHX3, LHX4, LIFR, LIG4, LIMK1, LIPA, LMNA, LRAT, LRBA, LRP4, LZTFL1, MAGEL2, MAK, MALT1, MAP3K1, MC2R, MCFD2, MCM4, MDM2, MEN1, MERTK, MINPP1, MKKS, MKRN3, MKS1,
MLH1, MPI, MRAP, MSH2, MSH6, MT-ATP8, MT-CO1, MT-CO2, MT-CO3, MT-ND1, MT-ND4, MT-ND5, MT-ND6, MT-TE, MT-TF, MT-TH, MT-TK, MT-TL1, MT-TQ, MT-TS1, MT-TS2, MT-TW, MTHFR, MYH9, NBEAL2,
NCOA4, NDE1, NDN, NDP, NEK2, NEUROD1, NF1, NFIX, NFKB2, NHP2, NIN, NIPBL, NKX2-1, NKX2-5, NLGN4X, NOP10, NPHP1, NPHS1, NR0B1, NR2E3, NR3C1, NR3C2, NR5A1, NRAS, NRL,
NRTN, NSD1, NSDHL, NSMF, NSUN2, NTRK1, OCRL, OFD1, OTX2, PALB2, PAPSS2, PAX2, PAX4, PAX8, PCARE, PCM1, PCNT, PCSK1, PDE11A, PDE4D, PDE6A, PDE6B, PDE6D, PDE6G, PDE8B,
PDX1, PEX1, PEX10, PEX11B, PEX12, PEX13, PEX14, PEX16, PEX19, PEX2, PEX26, PEX3, PEX5, PEX6, PGM1, PHEX, PHF6, PHKG2, PIK3CA, PIK3R1, PITX2, PLAU, PLCD1, PLCG2, PLIN1,
PMM2, PMS2, PNPLA2, PNPLA6, POC1A, POF1B, POLD1, POLG, POLR1C, POLR1D, POLR3A, POLR3B, POMC, POR, POU1F1, PPARG, PPP1R3A, PRCD, PRDM16, PRKACA, PRKAR1A, PRKCA, PRLR, PROK2, PROKR2,
PROM1, PROP1, PRPF3, PRPF31, PRPF4, PRPF6, PRPF8, PRPH2, PRSS1, PRTN3, PSMC3IP, PSTPIP1, PTCH1, PTEN, PTF1A, PTH, PTH1R, PTPN11, PTPN22, PUS1, RAB23, RAB3GAP2, RAB40AL, RAD21, RAD51C,
RAG1, RAG2, RAI1, RBM28, RBP3, RDH12, RECQL4, REN, RENBP, RET, RFC2, RGR, RHO, RIN2, RLBP1, RMRP, RNF216, ROM1, RP1, RP2, RP9, RPE65, RPGR, RPGRIP1L, RRM2B,
RTEL1, SAG, SALL1, SARS2, SBDS, SCN4A, SCNN1A, SCNN1B, SCNN1G, SCP2, SDHAF2, SDHB, SDHC, SDHD, SECISBP2, SEMA3A, SEMA3E, SEMA4A, SERPINE1, SETBP1, SHH, SIL1, SIX3, SIX6, SKI,
SLC12A1, SLC12A3, SLC16A1, SLC16A2, SLC19A2, SLC1A1, SLC26A3, SLC26A4, SLC29A3, SLC34A3, SLC37A4, SLC39A4, SLC52A2, SLC52A3, SLC5A5, SLC7A14, SLCO2A1, SLX4, SMAD4, SMARCAL1, SMC1A, SMC3, SNRNP200, SNRPN, SOST,
SOX10, SOX2, SOX3, SPATA7, SPINK1, SPRY4, SRD5A2, SRY, SSTR5, STAG3, STAR, STAT3, STAT5B, STEAP3, STK11, STRADA, STUB1, STX16, TAC3, TACR3, TBC1D7, TBCE, TBL2, TBX1, TBX19,
TBX3, TCOF1, TCTN1, TCTN2, TCTN3, TERC, TERT, TF, TFR2, TG, TGFB1, THRA, THRB, TINF2, TMCO1, TMEM138, TMEM216, TMEM231, TMEM237, TMEM67, TNXB, TOPORS, TP53, TP63, TPO,
TRH, TRHR, TRIM24, TRIM32, TRIM33, TRMT10A, TSC1, TSC2, TSHB, TSHR, TTC8, TTPA, TUB, TULP1, TWNK, UBR1, UFD1, USB1, USH2A, VAMP7, VANGL1, VANGL2, VAX1, VDR, VHL,
VIPAS39, VPS13A, VPS13B, VPS33B, VWF, WAS, WASHC5, WDPCP, WDR11, WFS1, WIPF1, WNT3, WNT4, WNT7A, WRAP53, WRN, WT1, WWOX, ZFP57, ZMPSTE24, ZNF423, ZNF513

Gene list: abnormality of the endocrine system
Link: http://compbio.charite.de/hpoweb/showterm?id=HP:0000818
